ASCL4 (achaete-scute family bHLH transcription factor 4)
Homo sapiens, ChEA3 tissue library, upper GI

Content: genes co-expressed with the factor in samples of this tissue

Co-expressed genes (300):
AL022578.1, RSL24D1P1, SNX18P14, TMEM97P1, HMGB3P31, HAUS6P3, RPL12P9, RP11-460N20.4, AL772307.1, RP11-428P16.2, CCR9, ETDB, RP11-343C2.10, XPO6P1, RP11-452D2.1, AGGF1P3, DDX43P1, ZNF75BP, DDX11L2, FHP1, SLC22A13, LDHAP2, CNTF, AC007041.2, RP11-473P24.2,
KLRC4, AL513122.1, RPL7P46, ENPP7P11, DCAF13P3, ACTG1P12, TP53TG3C, UBASH3A, CTA-313A17.3, TNPO1P2, EXOSC3P1, NLRP10, BRD7P5, CLDN20, RP11-569G9.7, UGT1A8, PCDHGC4, RPL35AP33, MTND2P26, TNPO1P3, SNX18P24, RGPD8, RP11-368J22.2, FAR2P4, CHRNG,
AC069368.3, GRAP, RP11-287D1.3, CHCHD2P9, RP11-668G10.2, RP11-15J10.1, GP1BA, RPL21P23, UTY, CTD-3105H18.16, STAG3, H4C2, KRT32, RPL13, WNT6, AC006486.9, RP11-1166P10.1, AC003002.4, FAM86KP, HIGD2B, RP11-775J23.2, CICP7, ANO7L1, RHOT1P2, AMY2A,
MFSD1, AC010522.1, PCARE, RPS10-NUDT3, RASSF10, ZNF837, AC005943.2, RP11-404P21.8, ZNF812P, ESPNP, ZNF727, H2BC12L, HMGB3P4, IP6K3, RNF17, ELK4, CH17-264B6.4, DNAJB1P1, EHD2, RP11-366I13.3, RGPD3, CCZ1B, EVPLL, TBL1Y, NAMPTP1,
FOXN1, SNX18P3, HPS6, CH17-385C13.2, TAF15, C9, GPX1P1, PRDM1, DNAJB12, INMT-MINDY4, PDGFRL, IRX4, ACTL10, NOP56, RP11-64K7.1, RP11-887P2.3, TPSAB1, SLC26A2, ZNF484, PRPF39, TCAF1P1, CEACAM1, PHB2, ABHD17C, COX20P1,
GATA2, HNRNPA3P6, STX11, KDM7A, NOXO1, PPP4R4, HNRNPA1P6, SNX16, SLC34A3, LLNLF-173C4.1, FETUB, KLRG2, RP11-188I24.1, MAP4K5, RPL17, HMGCS1, S100A1, ZPR1, FEM1B, RPIA, TPSB2, EPHA1, PEAK3, CD8A, SLC22A9,
LORICRIN, CA12, TM2D1, RP11-613M10.8, AC145212.2, POF1B, MAGED4, CCDC196, UST, H4C16, RP11-231C18.3, WASL, C1DP1, RYR1, C9orf43, ITGB1BP2, PMS2P9, FASTKD4, SLC43A3, C2orf42, SRSF5, FCER1A, PSMC1P1, PHF8, GOLGA6L17P,
TARDBP, PHF10, ZNF296, UBA5, SFRP5, PSORS1C1, FOXB2, ACOX1, H2AC12, RPL3, H3C8, CMAHP, SLC45A3, NCKAP1L, RP11-51L5.7, CD69, SLC37A2, H2AC21, ATL2, MEDAG, NDUFS7, RANBP1, BLTP3A, ADCY9, SMURF2,
TEAD1, MTND2P28, DDX39B, GRB7, RP11-407P15.1, NPM1P14, NOP58, ABHD17B, UBAP2, WBP1, FZD10, STK24, GDF7, MRPL37P1, GGTA1P, LYPD3, NAP1L4P1, TRO, NAA80, FCGR2C, ANKRD20A11P, CTSG, AC125232.1, PTK6, ANKRD20A8P,
OCA2, AL354828.2, RPS24P8, ASPNAT, CSKMT, PPM1B, CYP4F22, AL360294.1, IRF3, H4C5, TNPO1, NPC1, GPR87, ZNF165, HDAC1P2, RP11-371A22.1, KPNA4, DSG1, ITPR2, GIMAP8, DBP, AC096949.1, CCNG2, TAF1D, GNL3,
ZNF57, RASSF5, PLEKHM1, SLC25A32, GK5, EMG1, ZNF587B, GALNT1, TSPAN14, EIF4A2, YOD1, CEP170P1, DKC1, PTPN12, H2AC11, ZMYM2, FSD2, DHX34, RACK1, RND1, NHLH2, DDB1, TRIM7, RANBP2, MFSD2A,
GPR85, TAF4B, DGKH, C19orf44, SACK1B, CARMIL2, RHOV, NEMF, RASL11A, ANKRD18DP, RPL4, RMND5B, GALNT14, KRT86, SLC2A3P1, RNF222, TMEM253, ERAP1, EWSR1, DCAF1, H4C8, TEX101, EYA2, B3GALT4, LRRFIP1
